Gene-disease associations from all sources, text mining included, DisGeNET
Organism: Homo sapiens

Inherited aminoaciduria: SLC3A1, SLC7A9
Inherited cutis laxa: ELN
Inherited disorder of bilirubin metabolism: UGT1A1
Inherited disorder of folate metabolism: FTCD
Inherited disorder of keratinization: FLG
Inherited disorder of porphyrin metabolism: FECH
Inherited epidermolysis bullosa: ITGA6, LAMA3, LAMC2, NT5E, PLEC
Inherited isolated adrenal insufficiency due to partial CYP11A1 deficiency: CYP11A1
Inherited keratosis palmaris et plantaris: SLURP1
Inherited optic neuropathy: OPA1
Inherited platelet disorder: RUNX1, COX8A, EPHB2
Inherited predisposition to essential thrombocythemia: THPO, MPL, JAK2
Inherited systemic amyloidosis: GSN, TTR
Initial insomnia: TNF
Injection site pain: IL6, CCL13, TNF
Inner ear malformation: GREB1L
Inorganic Mercury Poisoning: JUN, S100B
Inosine Triphosphatase Deficiency: ITPA
Insertional polydactyly: LZTFL1
Inspiration function: CDKN1C
Instability of atlantooccipital joint: B3GAT3
Insufficient Sleep Syndrome: PTGS1
Insulin C-peptide measurement: GCKR, HLA-A, BACE2
Insulin Receptor, Defect in: HNF4A, INSR
Insulin hypoglycemia: CRH, GH1, IGF1, IGFBP3, PRL
Insulin insensitivity: IGFALS, CNBP
Insulin lipoatrophy: FGF21
Insulin receptor antibody positivity: FOXP3, ITCH
Insulin resistance - type B: INSR, IGF1
Insulin treated type 2 diabetes mellitus: PTX3
Insulin-dependent but ketosis-resistant diabetes: SPINK1
Insulin-resistant diabetes mellitus at puberty: LMNA, PLIN1, ZMPSTE24, AGPAT2, BSCL2
Intensive care unit delirium: APOE
Intercostal muscle weakness: LAMA2, TRPV4
Intercrural pterygium: CHRNG, IRF6
Interface dermatitis: TNF
Interferon Alpha Measurement: PNP, PRKG1, ANKRD44
Interferon Gamma Measurement: EPHA8, PALLD, PLCL2, EFCAB13, JMJD1C
Interferon gamma receptor deficiency: IFNGR1, IFNG
Interferon gamma, receptor 1, deficiency: IFNGR1, IL12RB1
